Organism: Homo sapiens
Source: Harmonizome dataset PFOCR Pathway Figure Associations 2024
Set type: pathway
Association: protein-pathway associations extracted from figures in published literature
Measurement: association by literature curation

Genes (42):
SYK, PDK2, TIRAP, BRCA1, DBT, GRB2, HSP90AA1, GATA2, CDC37, PFKFB3, ITGB1BP2, PTK6, TSC1, RPTOR, GSK3A, HBEGF, PTEN, TLR4, BAD, PDK1, PHLPP1, MYD88, BCAP31, GAB2, SRC,
FOXO1, MLST8, RS1, XIAP, GSK3B, ACIN1, CCND1, LY96, CD19, MTOR, TSC2, TBC1D4, IGF1R, MDM2, SGK1, WNK1, AR

Gene list: PMC10177184__F6
Evolutionary chart of human molecular pathway Akt (Pathway Figure Optical Character Recognition, )
Study: PMC10177184
Link: https://pfocr.wikipathways.org/figures/PMC10177184__F6.html
